GO term: D-ribitol-5-phosphate cytidylyltransferase activity
Species: Danio rerio
Database: Gene Ontology annotations
Description: Catalysis of the reaction: D-ribitol 5-phosphate + CTP = CDP-ribitol + diphosphate.
Identifier: GO:0047349
Synonyms: CTP:D-ribitol-5-phosphate cytidylyltransferase activity
Parent terms: is a cytidylyltransferase activity
Aspect: molecular function
Evidence codes: IBA biological aspect of ancestor; IEA electronic annotation; ISS sequence or structural similarity

Genes annotated directly (1):
- crppa (CDP-L-ribitol pyrophosphorylase A): enables, IEA; ISS; IBA
